Organism: Homo sapiens
Source: miEAA, GO Annotations indirect mature

microRNAs (69):
hsa-miR-130b-5p, hsa-miR-1226-3p, hsa-miR-4753-3p, hsa-miR-124-3p, hsa-miR-215-3p, hsa-miR-6785-5p, hsa-miR-7110-3p, hsa-miR-6833-3p, hsa-miR-130b-3p, hsa-miR-6817-3p, hsa-miR-3929, hsa-miR-6873-3p, hsa-miR-6780a-5p, hsa-miR-4768-5p, hsa-miR-3689b-3p, hsa-miR-6797-3p, hsa-miR-6765-5p, hsa-miR-30a-5p, hsa-miR-6779-5p, hsa-miR-4695-5p, hsa-miR-301a-3p, hsa-miR-1825, hsa-miR-3666, hsa-miR-30b-3p, hsa-miR-6894-5p,
hsa-miR-6799-5p, hsa-miR-3689c, hsa-miR-6809-3p, hsa-miR-149-3p, hsa-miR-1304-5p, hsa-miR-1273h-5p, hsa-miR-7106-5p, hsa-miR-130a-3p, hsa-miR-133a-3p, hsa-miR-7160-5p, hsa-miR-6807-5p, hsa-miR-16-5p, hsa-miR-148a-3p, hsa-miR-6134, hsa-miR-4478, hsa-miR-7854-3p, hsa-miR-1233-5p, hsa-miR-7162-3p, hsa-miR-218-5p, hsa-miR-6778-5p, hsa-miR-4733-3p, hsa-miR-485-5p, hsa-miR-6076, hsa-miR-6879-3p, hsa-miR-3975,
hsa-miR-3188, hsa-miR-6884-5p, hsa-miR-6773-3p, hsa-miR-4712-3p, hsa-miR-454-3p, hsa-miR-152-3p, hsa-miR-6758-5p, hsa-miR-665, hsa-miR-301b-3p, hsa-miR-2467-5p, hsa-miR-148b-3p, hsa-miR-3689a-3p, hsa-miR-6856-5p, hsa-miR-1-3p, hsa-miR-1233-3p, hsa-miR-6883-5p, hsa-miR-4728-5p, hsa-miR-4295, hsa-miR-330-5p

microRNA set: glycolipid floppase activity (GO:0034202)
